Organism: Caenorhabditis elegans
Source: WormBase anatomy annotations

Genes expressed here (16):
- cah-4 (Alpha-carbonic anhydrase domain-containing protein): WBPaper00040634
- phf-5 (PHD finger-like domain-containing protein 5A): WBPaper00005466
- phaf-1 (PHAF1 protein T01G9.2): WBPaper00066888
- tni-1 (Troponin I 1): WBPaper00041801 | enriched, WBPaper00061340
- tni-3 (Troponin I 3): WBPaper00038444; WBPaper00041801
- tag-30 (BTB domain-containing protein): WBPaper00003002
- skp-1 (mammalian SKIP (Ski interacting protein) homolog): WBPaper00005345
- emb-9 (Collagen alpha-1(IV) chain): WBPaper00002813
- unc-27 (Troponin I 2): WBPaper00041801
- sms-1 (Phosphatidylcholine:ceramide cholinephosphotransferase 1): WBPaper00050246
- let-2 (Collagen alpha-2(IV) chain): WBPaper00002813
- mps-2 (MiRP K channel accessory Subunit): WBPaper00060702
- bir-1 (Chromosomal passenger complex protein bir-1): WBPaper00005345
- oga-1 (protein O-GlcNAcase): WBPaper00036418
- pat-10 (EF-hand domain-containing protein): WBPaper00003604 | enriched, WBPaper00061340
- drp-1 (Dynamin-1-like protein drp-1): WBPaper00003790

Genes expressed here: WBPaper00005281 (5):
- iff-2 (Eukaryotic translation initiation factor 5A-2)
- R12E2.7 (uncharacterized protein)
- R13H4.5 (F-box domain-containing protein)
- rskd-1 (PX domain-containing protein)
- sel-2 (Putative neurobeachin homolog)

Genes expressed here: enriched, WBPaper00061340 (297):
aak-1, acdh-4, acl-12, acl-3, act-4, aho-3, anmt-2, aptf-2, aqp-2, ari-1.2, arrd-14, asd-2, B0001.4, B0261.8, C01G6.2, C03A3.1, C05D9.3, C08F1.11, C13E3.1, C14B4.2, C24H12.6, C26D10.4, C28A5.1, C33D9.8, C43E11.12,
C44B12.3, C44B12.9, C54E10.6, C56G2.15, cab-1, cars-1, cdap-2, ceh-20, ceh-34, ceh-99, cest-12, chtb-3, clec-41, cln-3.2, cnd-1, cog-1, cpg-3, cpg-4, cwn-1, cyp-35A5, D1054.1, D2092.4, dgk-4, dhp-2, dli-1,
dsc-1, egl-20, eif-2Bdelta, epi-1, etr-1, exos-9, F11A5.18, F13G3.10, F15A4.10, F15D3.9, F19C7.2, F19C7.3, F19F10.3, F21C10.3, F25B5.3, F26G1.10, F27D4.6, F28E10.5, F29B9.8, F30A10.11, F31E3.6, F33E2.5, F35B3.7, F35G12.12, F36G3.2,
F39B2.3, F40F9.10, F40G9.14, F40G9.17, F41B5.1, F43G6.4, F44E5.2, F44E5.3, F46H5.3, F47B8.3, F49F1.14, F52B10.3, F53A2.9, F53B6.13, F54A3.2, F54D5.17, F54D5.7, F54E2.1, F54F12.2, F57B9.8, F57G12.1, F58G1.2, fbxa-137, fbxb-44, fbxb-77,
fbxc-19, fbxl-5, fem-3, fipr-20, fkb-5, flap-1, flh-1, flp-10, fum-1, gadr-6, gei-15, gmeb-1, gon-2, gpx-6, gras-1, gsa-1, H25P19.1, hbl-1, hex-3, hip-1, his-66, hlh-2, hlh-8, hsf-1, hsp-12.2,
ikb-1, impt-1, K01A2.4, K02A6.3, K02D10.3, K04C1.3, K08C7.7, kap-1, kcc-2, kel-1, kin-32, lact-7, lam-1, lbp-1, let-268, let-611, lido-10, lido-6, lin-12, lin-7, lit-1, lmn-1, lpin-1, lst-5, M03D4.4,
M60.4, mab-5, math-4, mau-8, meic-1, mif-3, mig-14, mig-2, mig-6, mlcd-1, mls-1, mnp-1, moc-3, mom-2, mrck-1, mtcl-1, mtm-9, ndx-8, nep-25, nhl-1, nhr-226, nid-1, nkcc-1, nmrk-1, nob-1,
nprt-1, nrf-5, nurf-1, par-6, pat-4, pat-6, pck-2, pcyt-2.2, pfn-3, php-3, plag-15, plp-1, plr-1, polg-1, pqbp-1.2, psa-3, R03E9.2, R05C11.4, R07G3.8, rab-6.1, rab-7, rbc-2, rbm-26, ric-7, rnr-2,
rpap-2, rsu-1, scbp-2, set-18, snr-7, soem-1, spig-12, spon-1, sqv-3, srh-69, sri-11, srlf-23, srp-2, srr-9, stau-1, str-141, T02C1.1, T02G5.14, T05A7.13, T08B2.15, T12D8.9, T16G12.4, T22H2.4, T23F2.5, T26H5.8,
T28F4.3, taf-7.1, tag-196, tag-307, tag-72, test-1, tlp-1, tric-1B.1, trx-4, trxr-1, tsp-14, tsr-1, ttr-10, ttr-6, ttyh-1, ubc-19, ubxn-3, unc-112, unc-115, unc-120, unc-132, unc-24, unc-45, unc-59, unc-78,
unc-83, unc-98, usp-46, usp-50, vab-1, VM106R.1, W02B12.12, W03F9.1, W04A4.6, W04B5.5, W08A12.3, W09G3.8, wht-5, wts-1, xbp-1, Y111B2A.12, Y20F4.4, Y36E3A.2, Y37E11B.2, Y39B6A.37, Y41E3.8, Y43D4A.2, Y43F8C.6, Y45G5AL.1, Y45G5AM.6,
Y47G6A.5, Y47H10A.4, Y49E10.21, Y52B11A.3, Y52B11A.4, Y57G11C.36, Y60A3A.21, Y71A12C.2, Y72A10A.1, Y73B6BL.27, Y73E7A.3, Y73F8A.26, Y75B7B.1, Y82E9BR.20, Y87G2A.18, Y9D1A.1, zag-1, ZC247.2, ZC477.3, zig-1, ZK1290.5, ZK909.6

Genes expressed here: uncertain, WBPaper00042262 (5):
fkh-9, jun-1, klf-3, nhr-117, ref-2

Structure: rectal muscle
muscle that controls hermaphrodite rectal opening.
Identifier: WBbt:0005803
Synonyms: anal muscle
Parent terms: is a Tissue; part of rectum
